GO term: nitrite reductase complex [NAD(P)H]
Species: Arabidopsis thaliana
Database: Gene Ontology annotations
Description: Complex that possesses nitrite reductase [NAD(P)H] activity.
Identifier: GO:0009344
Parent terms: is a catalytic complex
Aspect: cellular component
Evidence codes: IMP mutant phenotype

Genes annotated directly (2):
- PnsL2 (PsbQ-like 2): part of, IMP PMID:20460499
- PnsL3 (PsbQ-like 1): part of, IMP PMID:20460499
